BCOR
Homo sapiens, Harmonizome dataset Pathway Commons Protein-Protein Interactions

BCL6 corepressor. The protein encoded by this gene was identified as an interacting corepressor of BCL6, a POZ/zinc finger transcription repressor that is required for germinal center formation and may influence apoptosis. This protein selectively interacts with the POZ domain of BCL6, but not with eight other POZ proteins. Specific class I and II histone deacetylases (HDACs) have been shown to interact with this protein, which suggests a possible link between the two classes of HDACs. Several transcript variants encoding different isoforms have been found for this gene. A pseudogene of this gene is found on chromosome Y.[provided by RefSeq, Jun 2010] (NCBI Entrez Gene Database, 54880)

Link: http://www.ncbi.nlm.nih.gov/gene/54880
Set type: interacting protein
Association: protein-protein associations from low-throughput or high-throughput protein-protein interaction data
Measurement: association by data aggregation

Genes (30):
BCL6, CPNE1, CPNE2, CPNE4, EED, HDAC1, HDAC3, HDAC4, HDAC5, HDAC6, HSPA4, HSPA8, KDM2B, MLLT1, MLLT3, NACC1, NCOR2, PCGF1, PCGF3, RING1, RNF2, RYBP, SKP1, SP1, SUMO2,
UBC, UBTD1, USP7, YAF2, ZBTB7A
